Set: dementia
Species: Homo sapiens
Database: Enrichr library OMIM Disease
Set type: genes associated with a disease
Resource: http://www.omim.org/downloads

Genes (12):
- ALSFTD1
- APP (amyloid beta precursor protein)
- CHMP2B (charged multivesicular body protein 2B)
- ITM2B (integral membrane protein 2B)
- MAPT (microtubule associated protein tau)
- PARK7 (Parkinsonism associated deglycase)
- PSEN1 (presenilin 1)
- SNCA (synuclein alpha)
- SNCB (synuclein beta)
- TNF (tumor necrosis factor)
- TRPM7 (transient receptor potential cation channel subfamily M member 7)
- VCP (valosin containing protein)
